DNA repair-dependent chromatin remodeling
Candida dubliniensis CD36, Gene Ontology annotations

A chromatin remodeling process that allows DNA repair enzyme to access genomic DNA and repair DNA lesions.

Identifier: GO:0140861
Synonyms: DNA damage-dependent chromatin remodelling
Parent terms: is a chromatin remodeling; part of DNA damage response
Aspect: biological process
Evidence codes: IEA electronic annotation

Genes annotated directly (2):
- ESA1 (NuA4 histone acetyltransferase complex catalytic subunit): acts upstream of or within, IEA
- BDF1 (chromatin-binding protein): acts upstream of or within, IEA
